N-acetylneuraminate lyase activity
Gallus gallus, Gene Ontology annotations

Catalysis of the reaction: N-acetylneuraminate = N-acetyl-D-mannosamine + pyruvate.

Identifier: GO:0008747
Parent terms: is a oxo-acid-lyase activity
Aspect: molecular function
Evidence codes: IBA biological aspect of ancestor; IEA electronic annotation; ISS sequence or structural similarity

Genes annotated directly (1):
- NPL (N-acetylneuraminate pyruvate lyase): enables, IEA; IBA; ISS
